Organism: Rattus norvegicus
Source: Rat Genome Database disease ontology annotations
Evidence codes: ISO sequence orthology

Genes annotated directly (1):
- Col4a1 (collagen type IV alpha 1 chain): ISO from CTD; ISO from OMIM; ISO from ClinVar PMID:17078022

Disease: Hereditary Angiopathy with Nephropathy, Aneurysms, and Muscle Cramps
Identifier: DOID:9003529
Synonyms: Autosomal Dominant Familial Hematuria, Retinal Arteriolar Tortuosity, Contractures; AUTOSOMAL DOMINANT FAMILIAL HEMATURIA-RETINAL ARTERIOLAR TORTUOSITY-CONTRACTURES SYNDROME; Hanac; Hanac Syndrome; Hereditary Angiopathy with Nephropathy, Aneurysm, and Muscle Cramps Syndrome; Hereditary Angiopathy with Nephropathy, Aneurysms, and Muscle Cramps Syndrome
Parent terms: is a Raynaud disease; is a cerebrovascular disease; is a Muscle Cramp
